Transcription factor: TPRX1 (tetrapeptide repeat homeobox 1)
Species: Homo sapiens
Database: ChEA3 tissue library, lung
Content: genes co-expressed with the factor in samples of this tissue

Co-expressed genes (300):
CTNNA1P1 CTC-661I16.2 RP13-24G8.2 HIGD1AP1 NDUFB1P1 AC074338.5 AC096649.1 RP13-210D15.1 AC007390.4 RP11-572M11.2 CTC-512J12.7 RP13-824C8.2 TRAJ34 RP11-592P9.3 AC025750.7 PTP4A1P2 AC074117.13 TRAJ47 DUX4L34 RPS2P39 CTD-2062A1.2 ABCD1P2 AC004987.9 RP11-311P8.2 TRAJ10
RP5-988G15.1 PDHA2 HIRAP1 GLUD1P9 FMO10P KLK15 AP000403.3 OR5T3 USP17L27 USP17L28 USP17L29 USP17L30 RP11-342M1.6 C1QL1P1 RP11-768G3.1 OR2T6 LYPLA1P1 OR7E160P RP11-179G8.1 LIPT1P1 MTND1P28 KRTAP25-1 ZNF646P1 AC005255.6 RP11-344N17.11
AC136352.1 NDUFS5P4 SSX8P RPSAP68 RP11-88L20.1 TRIM60P15 OR51L1 RP11-534P19.1 RP11-534I8.1 PIGPP4 RP11-282M24.1 SAGE3P PCNAP1 RP11-16P20.2 AC090954.5 C11orf40 RP11-959I15.1 OR2AP1 MAPRE1P3 RP11-168P6.2 FATE1 C16orf78 RP11-182E14.1 MTND3P13 CKS1BP5
UQCRC2P1 RP11-501H19.2 RP11-399F4.1 RP4-591B8.3 RP11-344N17.9 CICP13 MIMS3P ABHD17AP9 LONRF2P2 SNX18P5 VN2R3P FABP3P2 MARK2P13 CTD-2613O8.1 B3GALNT2P1 SLC34A1 FTHL17 SLC20A1P3 OR6C3 RP11-366M4.19 RP11-402P6.2 OR11H2 RP11-848D3.4 SLC22A12 IQCF4P
RP11-382M14.1 FAM24A ABCB10P3 RP3-431A14.4 BTF3P14 MAGEE2 RP11-468N14.5 KRT125P PCBP2P3 DNAJB8 RPL32P35 ETF1P1 PPIAP17 OPN1MW3 AC016629.7 USP17L4 MED15P8 FAM8A6P KCTD9P6 RP11-626K17.5 RP11-59D5__B.3 OR4K15 RP11-309P22.1 RP11-104H15.12 P2RY10BP
GUCY2F RP11-560G2.2 FOLH1B GFRA4 PRR35 RP11-1042B17.2 RP11-227H15.7 CTD-2014B16.1 DUX4L33 OR6B3 IFNA16 RP11-126O22.9 AC018880.1 CTD-2184D3.1 RP11-314A15.3 HNRNPA1P9 RP11-274J2.1 KYNUP2 OR4F7P SPATA31F2P AC018892.9 TMEM174 MRPS15P1 CROCCP1 GOLGA8EP
ACTL9 RP11-365D23.4 TUBB4BP5 THEMIS3P GARIN3 RPL35P6 CBX3P4 RP11-326A19.2 RP11-380I10.3 CH17-184J24.1 ZNF114P1 TRBV23-1 PRAMEF15 ITIH6 RP11-390F10.3 FAM90A18 FAM90A19 USP17L24 USP17L25 USP17L26 OR10G6 RP11-433P17.1 PSKH2 WBP1LP11 AC138645.1
ARL2BPP8 OR2AG1 CH507-254M2.5 RNF152P1 CTC-499B15.1 RP11-667M19.5 OR13A1 FTLP13 PCNPP2 RP11-684B2.5 MAPK6P4 RP11-613E4.5 RP5-998G20.1 TRIM64DP CEACAMP1 OR10G4 RP11-192B18.1 RP11-529A4.15 OR4L1 AC092638.1 MTND4P27 PRAMEF34P OR52N3P NUTF2P7 OR5B3
ZNF541 OR2T12 RP11-445P17.5 MTND1P24 GUCY2GP GAS2L1P1 OR2F2 RPL5P27 HSD3BP2 SBF1P1 RP11-589N15.1 RP11-372K20.1 CT47B1 FEM1AP2 RPSAP34 OR14C36 RP11-955H22.4 MTCO1P3 POM121L3P RPL19P18 NXPE2P1 KRTAP8-3P OR5BM1P FAM166AP6 SUPT20HL2
BRS3 OR6C1 EI24P3 RP11-325M4.2 RPS2P52 TRBV6-8 SPRR2B RP13-539F13.2 RPL9P15 PRAMEF22 MIOXP1 KRT8P26 WIZP1 TRAJ32 RP13-147D17.1 RP4-669B10.6 OR4C15 OR51I2 RP11-746P2.6 RP11-696L21.2 RP11-380D15.2 MYL12BP2 TMEM89 OR8K5 RP11-536C10.21
RP11-700P18.1 MTND5P35 XXBAC-BPG111L9.8 DUX4L28 AC019097.7 FKBP4P1 SPO11 RPS26P43 VN1R36P AC106883.1 KRT18P54 OR5B19P RP4-800G7.1 KRT8P4 RP5-827C21.1 OR3D1P OR8K4P KRTAP10-7 RP4-758J24.4 HNRNPA1P20 NODAL RP11-2J18.1 RP11-288D15.1 OR8A2P TRAJ33
SPATA31A6 PABPC1P8 TMPRSS11GP POU5F1P2 IRX1P1 HMGN1P2 RP11-331F4.4 SLC25A6P5 OR5BN2P VN1R13P NPAP1P6 POM121L1P RP1-20N18.10 DDX4 RP11-545E8.1 PRR23C ELOA3DP KRTAP9-12P SPATA2P1 TPM3P3 CICP20 LA16C-60G3.6 RP11-548K12.5 MAGOH2P TRIM49B
